Organism: Homo sapiens
Source: Harmonizome dataset GO Biological Process Annotations 2015
Set type: biological process

Genes (54):
ANXA1, ASCC3, ATRX, BLM, BRIP1, CDC45, CHD1, CHD1L, CHD2, CHD3, CHD4, CHD8, DDX1, DDX11, DDX3X, DHX9, DNA2, ERCC2, ERCC3, FBH1, G3BP1, GTF2H4, HELB, HMGA1, IGHMBP2,
INO80, MCM2, MCM3, MCM4, MCM5, MCM6, MCM7, MRE11, NBN, PIF1, POT1, PURA, RAD50, RAD51, RAD54B, RECQL, RECQL4, RECQL5, RTEL1, RUVBL1, RUVBL2, SETX, SUPV3L1, TOP2A, TOP2B,
TWNK, WRN, XRCC5, XRCC6

Gene list: dna duplex unwinding
The process in which interchain hydrogen bonds between two strands of DNA are broken or 'melted', generating a region of unpaired single strands. (Gene Ontology, GO_0032508)
Link: http://amigo.geneontology.org/amigo/term/GO:0032508
